# PD228462

Organism: Homo sapiens
Source: Probes & Drugs

Targets (8):
- KDM4E (lysine demethylase 4E): biochemical pActivity 4.8
- RAB9A (RAB9A, member RAS oncogene family): biochemical pActivity 6.35
- MEN1 (menin 1): biochemical pActivity 4.75
- ALDH1A1 (aldehyde dehydrogenase 1 family member A1): biochemical pActivity 4.55
- NPC1 (NPC intracellular cholesterol transporter 1): biochemical pActivity 6.3
- RORC (RAR related orphan receptor C): biochemical pActivity 5.5
- KMT2A (lysine methyltransferase 2A): biochemical pActivity 4.75
- TGR: biochemical pActivity 4.4
